Cell type: perivascular smooth muscle cell, large intestine
Species: Homo sapiens
Database: Human Reference Atlas ASCT+B tables
Located in: vessel
Organ: large intestine

Gene markers (1):
ACTA1

Protein markers (1):
- ACTA1 (actin alpha 1, skeletal muscle)
